tRNA (guanine-N7)-methylation
Sus scrofa, Gene Ontology annotations

The process whereby a guanine in a tRNA is methylated at the N7 position of guanine.

Identifier: GO:0106004
Parent terms: is a tRNA methylation; is a RNA (guanine-N7)-methylation
Aspect: biological process
Evidence codes: IEA electronic annotation

Genes annotated directly (2):
- WDR4 (WD repeat domain 4): involved in, IEA
- METTL1 (methyltransferase 1, tRNA methylguanosine): involved in, IEA
